Organism: Mus musculus
Source: Alliance of Genome Resources disease annotations
Evidence codes: IEA electronic annotation

Associated genes (2):
- Il5 (interleukin 5): marker via orthology, IEA based on IL5 (Hsa)
- Madcam1 (mucosal vascular addressin cell adhesion molecule 1): implicated via orthology, IEA based on Madcam1 (Rno)

Further genes annotated to more specific terms (1):
Il13

Disease: food allergy
A hypersensitivity reaction type I disease that is an abnormal response to a food, triggered by the body's immune system.
Identifier: DOID:3044
Synonyms: food allergies; food hypersensitivity
Parent terms: is a gastrointestinal allergy; is a Immediate Hypersensitivity
Child terms with annotated genes: fruit allergy (1); milk allergy (1); egg allergy (1)
